MFAP2
Homo sapiens, miEAA, miRTarBase mature

microRNAs (24):
hsa-miR-372-3p hsa-miR-520e-3p hsa-miR-512-3p hsa-miR-2114-5p hsa-miR-302a-3p hsa-miR-520c-3p hsa-miR-6778-3p hsa-miR-373-3p hsa-miR-6128 hsa-miR-302e hsa-miR-1287-5p hsa-miR-519b-3p hsa-miR-18a-3p hsa-miR-520a-3p hsa-miR-520b-3p hsa-miR-519c-3p hsa-miR-302b-3p hsa-miR-520d-3p hsa-miR-302d-3p hsa-miR-4454 hsa-miR-4707-3p hsa-miR-302c-3p hsa-miR-519a-3p hsa-miR-3135b
